Disease: melanoma
Species: Homo sapiens
Database: DisGeNET, all sources
UMLS: C0025202
Class: Neoplastic Process

Score 0.3 or more (249):
BRAF, CDKN2A, HRAS, PTEN, CDK4, ERBB4, GNA11, GNAQ, MITF, NRAS, MAP2K1, STK11, TERT, TP53, BAP1, MAP2K2, NF1, RAC1, PPP6C, PARP1, AKT1, ATM, BRCA2, CTNNB1, ERCC2,
KIT, MC1R, MDM2, MTAP, PIK3CA, RAF1, TYR, XPC, TRRAP, SLC45A2, PDGFRA, CASP8, POT1, ERCC4, FTO, ERCC5, SDHD, DDB2, ERCC3, MX2, XPA, CCND1, CDK2, CSF2, CTLA4,
E2F1, MLANA, FLT1, IFNA1, IFNA2, IFNB1, IFNG, IL2, LGALS3, MAGEA1, MET, MELTF, MGMT, PDCD1, POMC, PPARG, PTGS2, RET, S100A4, PMEL, TLR4, TNF, TYRP1, VEGFC, AKT3,
HPSE, PRAME, ABCB5, ALK, TNC, KLRK1, CRYBG1, FASLG, ASIP, AURKA, ALDH1A1, ARNT, HDAC6, CUX1, MMP8, XRCC3, GDF15, APEX1, ERCC1, SETDB1, EPO, PTK2B, FASN, PAK1, RAP1GAP,
ROS1, PHGDH, LXN, CSF3, EPOR, GRIN2A, RASA2, SLC5A5, SYK, TFPI2, GAB2, NDRG1, STAG2, CAPN1, EP300, GLO1, GRM3, NF2, PPARD, PRDX2, JMJD6, SUZ12, STX17, FAT4, MIR340,
ABL1, ACVR1, ALDH1A3, CASP10, CLU, CST6, CTH, HSPA1A, MAP3K5, MAP3K9, MYO7A, PAX4, PLCB4, RAC2, RPS3, SIPA1, SYT4, CUL3, RIN1, MAGEC1, HOXB13, STIP1, IL1RAPL1, KDM1A, ASF1A,
SLC17A5, TNFRSF19, WFDC1, BATF2, ARL2, MRPL49, CBS, CDKN1C, CLNS1A, COL2A1, CP, CYP1B1, DCC, DLG2, DSC1, EDA, EPB41, F2RL1, HDAC2, HOXA9, HOXD12, IFNA5, INCENP, KLRB1, MPST,
MYO1B, NFKBIE, NPPA, PAX6, PIP4K2A, PTPRK, PTPRO, SLC6A11, SLC15A2, UGT2B10, SF1, MLLT10, CUBN, PKMYT1, PTER, KDM4A, BZW1, USP6NL, JAKMIP2, REC8, RPP38, DRAP1, RAI1, PRSS23, KDM4B,
KDM4C, TSPYL4, UBR4, NPAP1, QPCT, PPP1R14B, CNNM1, DNAJC15, SAC3D1, RAX, HIKESHI, LRP1B, WDR74, MTPAP, ACER3, ECHDC1, PCDHB8, AKR1B10, GOPC, GPAM, FHIP2A, TRAPPC1, DNAJC1, IQCH, EPHX3,
ADAMTS20, SLC35G2, C11orf68, EIF1AD, TMEM132B, DDIT4L, NUS1, CPT1C, ZNF831, CCDC63, CDC50B, GPHA2, KHDRBS2, ZNF438, SLC39A12, ARL5B, NT5DC1, HS3ST5, RFX6, VGLL2, SLC25A45, CD163L1, DCBLD1, TAS2R60

Score 0.1 to 0.3 (215):
RHOB, BRCA1, CDKN2B, KRAS, OCA2, CXCR4, PLA2G6, PTPN11, CLPTM1L, CHEK2, TERF2IP, TET2, PALB2, AHR, SMAD4, NBN, PERP, HERC2, NCOA6, RMDN2, RAD51, CDK5RAP1, MYH7B, ACD, STN1,
BRIP1, PIGU, NORAD, ACTB, AFG3L1P, APAF1, FAS, ATF1, B2M, BARD1, BCL2, BDNF, CEACAM1, BMI1, BSG, CASP3, CD80, CD44, CD47, CD63, CDKN1A, CDKN1B, CTSC, ATF2, MAPK14,
CSPG4, CTAG1B, DCT, EDN1, EGF, EGFR, EPHA2, EPHB2, ERBB2, ERBB3, ERCC6, ESR1, EWSR1, EZH2, F3, FBN1, FGF2, FN1, MTOR, GRM1, CXCL1, GSTM1, HGF, HIF1A, HLA-A,
HLA-B, HLA-C, HLA-DRB1, HLA-G, HSP90AA1, ICAM1, IFNA13, IGF1, IL1A, IL1B, IL4, IL6, CXCL8, IL10, IL15, CXCL10, IRF4, ITGA5, ITGAV, JUN, CD82, KDR, KISS1, L1CAM, MAGEA3,
MCAM, MCL1, RAB8A, MLH1, TRPM1, MMP1, MMP2, MMP9, MMP14, MRE11, MSH2, MT-CO2, MYC, NEDD9, NFKB1, NGFR, NME1, NOTCH1, NT5E, PAX3, PCNA, ABCB1, PIK3CB, PIK3CD, PIK3CG,
PLK1, POLH, POU3F2, MAPK1, MAPK3, MAPK8, MAP2K7, RAD51C, RAD51D, RANBP2, PLAAT4, S100A1, S100B, CCL2, SDCBP, SDHB, SDHC, SLC2A1, SMARCA4, SOX10, SPARC, SPP1, STAT1, STAT3, TRBV20OR9-2,
TFAP2A, TGFB1, THBS1, TIMP1, TP73, TRP-AGG2-6, VCAM1, VDR, VEGFA, WEE1, WNT5A, MIA, CDK10, TNFSF10, PROM1, RAD50, SNAPC5, SEC23B, SUB1, IL24, RASSF1, ZHX2, RALY, PALLD, SIRT1,
SF3B1, SMUG1, SGSM3, ANKRD11, CD274, FOXP3, LINC00328, PHF20, MBTPS2, DEF8, RNF43, CDKAL1, ZNF654, ANKRD36B, IFIH1, DBNDD1, MAGED4B, ARHGAP24, SPATA33, BPIFA3, FLACC1, TRPV3, CTAG1A, RTL1, KHSRPP1,
LINC01194, MIR137, MIR203A, MIR205, MIR21, MIR211, MAGED4, KLLN, MICA, CTXND2, LINC01505, LINC02218, MTCO2P12, LOC110806263, H3P10

Score below 0.1, mostly text-mined (2622):
XIAP, AXL, CAV1, CMM, CRK, EDNRB, EIF4E, ETS1, F2R, GJA1, GSTT1, HSPA4, ITGB3, MDM4, PDK1, PECAM1, SERPINF1, PRKAA1, RB1, SMARCA1, SNAI1, SOX2, ZEB1, TLR3, AIMP2,
GRAP2, YAP1, MRPL28, AHSA1, RNF19A, POLDIP2, NXT1, KRT20, BIRC7, MIR155, H3P9, ALCAM, CDH1, CDH2, CDK6, VCAN, FOS, IFN1@, IGF1R, IL2RA, TNFRSF9, IL18, ITGB1, LOX, MME,
NFE2L2, NGF, PRKCA, PRKCB, PRSS1, SAI1, CXCL12, SKI, SNAI2, SRC, TSPAN8, TRP-AGG2-5, TRPC1, SOCS1, NRP1, AURKB, CD163, NES, KDM5B, BRMS1, HPGDS, ACKR3, RBM45, MIR214, AGER,
APC, ASS1, MS4A1, CHEK1, CHI3L1, CCN2, FOXO3, GAPDH, GDNF, GLI1, GLI2, GSTP1, HSPA5, IDH1, IDH2, IL7, JAK2, NOS2, YBX1, NTRK1, PAEP, RREB1, S100A6, S100A9, CCL5,
SKP2, SLC9A1, SOX9, SSX2, TBX3, TLR1, VIM, ATG5, POSTN, IGF2BP1, DCTN6, MIR10B, MIR146A, MIR204, MIR221, KLRC4-KLRK1, ADRA1A, ADRA2B, BCL2A1, BLM, BRS3, CALM1, CALM2, CALM3, CAT,
KRIT1, CD28, CD86, CD40, CDC42, CREB1, CYP24A1, GADD45A, NQO1, EDNRA, FGFR1, FKBP4, FKBP5, GABPA, CXCR3, GPR42, HMOX1, IFI27, ILK, ISG20, LGALS9, LUM, MKI67, MYB, NFATC2,
PRKAA2, PRKAB1, PRKAR1A, PSMD9, PTK2, RAB27A, MOK, SNCA, SOD2, SOX4, SSTR4, TAP1, TBX2, TIMP3, TWIST1, UVRAG, XRCC1, TNFRSF10B, LPAR2, ADGRG1, BCL2L11, ZNRD2, CXCR6, RIGI, CADM1,
BBC3, TMED7, ING4, TLR7, SLC12A9, ROBO3, CAMKMT, PREX2, PPP1R2C, HAVCR2, SLCO6A1, LINC00518, TICAM2, GSTK1, MIR150, C20orf181, TMED7-TICAM2, H3P23, AGT, BIRC5, AR, BMP4, DST, CASP9, RUNX2,
RUNX3, CD34, CD40LG, CDK1, ACE, DDIT3, DNMT1, EIF4A2, ESR2, FGFR2, FOXM1, GPX4, GRN, HCL2, HLA-DQB1, HMGB1, HSF1, HSPB1, HSPB2, HTC2, ID1, IFNA17, IGFBP7, IL9, CXCR2,
ING1, LIF, LRP1, SMCP, MEN1, CIITA, MMP13, MRC1, MUC1, OSM, PIN1, PMAIP1, PPARA, PTCH1, PXN, RHCE, SDC2, SLN, SMARCB1, TAP2, TEK, TFRC, TGFA, UBE2I, NR1H2,
ZNF35, KHSRP, PDE5A, ADAM9, HSPB3, SOCS3, BCAR1, ZEB2, IRF9, RACK1, IFI30, GPNMB, PPARGC1A, RALBP1, MMRN1, TBC1D9, SEC14L2, SETD2, LEF1, MIB1, VSIR, SPRY4, CTHRC1, DDX53, IL27,
CASC15, MIR31, MIR34A, UCA1, SSX2B, SPRY4-IT1, ADAR, ALPI, ALPP, ANGPT2, ANXA5, AQP1, ASAH1, ATR, BAX, BCL2L1, BNIP3, ZNHIT2, CALR, CANX, CASP1, CD27, CD74, CDX2, CCR5,
CCR7, MAP3K8, CTBP1, CTSB, CTSD, CTSL, CYP27B1, TIMM8A, DHODH, ATN1, DSG2, EIF4G1, EIF4G2, MARK2, EPAS1, ETV1, FABP7, FGFR3, FOSB, B4GALNT1, GC, GH1, GHR, GPC3, GLS,
GNA12, GNRH1, GSK3B, GSTM2, GZMB, HCLS1, NRG1, HLA-DOA, HLA-DQA1, HSPG2, IAPP, IGFBP3, CCN1, IL1RN, IL2RB, CXCR1, IRF1, JAK1, JUNB, JUND, LAG3, RPSA, NAA10, SMAD7, MAGEA6,
MAP2, CITED1, NME2, PEBP1, SERPINE1, CDK16, PDGFRB, PLAU, PLG, POU5F1, PSMD2, PTBP1, PTK7, PTN, RAP1A, RARRES2, REG1A, RELA, ROCK1, RPL17, RPS6KB1, RPS27, S100A8, CCL21, SELE,
SST, MAP3K7, TAL1, TCF3, TGFBI, TIMP2, TNFRSF1B, NR2C2, TRAF6, UCHL1, VCP, XRCC5, RAB7A, TFEB, CDR3, RIPK1, INPP4B, CFLAR, SQSTM1, MAP3K14, IL32, CD83, AIM2, PRDX6, SPATA2,
CFDP1, PTP4A3, PSIP1, NLRP1, DKK1, NT5C2, HSPB8, FOXD3, SIGLEC7, PDCD4, RABGEF1, ICOS, NOX4, GEMIN4, MAGEC2, IL17D, P2RY13, PHIP, FBXW7, PREX1, TRPM8, CD276, COL18A1, MAGT1, MINDY4,
BRMS1L, AKT1S1, PNPT1, MTDH, DNER, RICTOR, IL4I1, MIA3, MALAT1, MIR143, MIR145, MIR182, MIR185, MIR200C, POU5F1P3, POU5F1P4, XAGE1B, XAGE1A, OCM, RPL17-C18orf32, SAMMSON, LINC02605, SERPINA3, ACTN4, ADA,
ADAM10, ADRB2, AP2A1, AGTR1, ALOX15, ANPEP, BIRC3, APRT, ARAF, ARF6, ARG1, ARR3, STS, BAGE, BID, BMP7, TSPO, DDR1, CAMP, CAST, CASR, RUNX1, CD6, CD9, ENTPD1,
CD68, CD70, CDH5, CDH13, CDK8, CDK9, CDKN2C, CEACAM5, CFL1, CRP, CSF1R, CXADR, CYLD, DGKA, DDX11, DECR1, GSDME, DHFR, DNMT3A, DNMT3B, DPP4, DRD2, E2F3, EDN3, ELAVL2,
ENG, EPHB4, EPHB6, ETV4, FLI1, FLNA, FLNB, FLOT2, FLT3LG, FLT4, FRZB, FUT4, XRCC6, LRRC32, GEM, GLB1, GNAS, GPX3, GSN, GTF2H1, HDAC1, HDC, NR4A1, HOXA1, HSPA8,
IRF8, IGF2, IGF2R, IGFBP2, IGFBP4, IL6ST, IL13, IDO1, ITGA4, ITGB2, LAMP1, LAMC2, STMN1, LBR, LDHA, LEP, EPCAM, MFAP1, KITLG, ABCC1, MYD88, MYO5A, NID1, NOTCH4, PNP,
NRCAM, NTRK3, ROR1, ROR2, OGG1, PRKN, PDPK1, PHB1, SERPINB5, PKM, MED1, PTPA, PRKACG, MAPK7, PRTN3, PSMB9, PTGDS, PTHLH, PTPRD, PVT1, RARB, RASA1, RGS1, RNASE3, RNF2,
RORA, RXRA, CCL3, CCL22, CXCL5, SDC1, ST8SIA1, SKIL, SMARCA2, SMPD1, SP1, SPG7, STAT2, STAT5B, SYT1, ADAM17, TAFAZZIN, TERF1, THBS2, TIE1, TMSB4X, CRISP2, HSP90B1, TRPM2, TTK,
TNFRSF4, VTN, WT1, DEK, HMGA2, TKTL1, BHLHE40, TNFSF11, USO1, TP63, BECN1, ADAM15, TNFRSF18, TNFRSF10D, TNFRSF10C, TNFRSF10A, NRP2, NR1I2, SPHK1, MTA1, ARHGEF2, PTTG1, NOG, MSC, KLF4,
KL, ABCG2, CLOCK, HDAC9, TLK1, MFN2, NR1I3, RBX1, ABCB6, DNM1L, NAMPT, PLXNC1, TRIM13, CDK2AP2, RAPGEF3, CLEC10A, NXF1, CIB1, ARL6IP5, PPP1R13L, RPP14, CILK1, SIRT2, DICER1, SRRM2,
SGK3, SYF2, LAMP3, B3GAT1, DKK3, RBMS3, LAMTOR2, PYCARD, TBK1, RMC1, CTAG2, KCNK9, CSAD, ISYNA1, SIRT6, SF3B6, PLEKHA5, ING3, EGLN1, NLRP2, HHAT, PBK, MYDGF, PNO1, CD248,
AICDA, RAB22A, SEMA6A, CIP2A, SELENOK, GAS5, GOLPH3, DCLRE1C, GORASP1, CDK15, WNK1, SLC52A2, PDCD1LG2, NUAK2, ESPN, ITCH, MAK16, SPZ1, WNT3A, PRRT2, AZIN2, MIB2, PRSS55, CASC2, ZAR1,
GADL1, LIN28B, MIR106B, MIR149, MIR17, MIR183, MIR195, MIR199A1, MIR199A2, MIR200A, MIR222, MIR23A, MIR26B, MIR29C, MIR30A, MIR33A, MIR148B, MIR455, SCFV, CXADRP1, CDKN2B-AS1, HOTAIR, COMMD3-BMI1, H3P8, A2M,
ABCA1, ADORA2A, ADORA2B, ADRB3, JAG1, AKT2, ALOX12, BIN1, ANG, ANXA7, AIRE, APP, KLK3, AQP3, RND3, ASNS, ATF4, ATP2B4, ATP7A, BAD, BCL6, VPS51, CA9, CAPN3, CASP2,
CASP4, CCK, CCNB1, CCND3, CD8A, CD19, CD22, CD38, CD58, CD59, CD81, CDH3, CDH7, CDK7, CDKN3, CHRM3, CHUK, CKS1B, CCR4, ABCC2, CNGB1, CNR1, COL4A1, COL17A1, COX8A,
CREM, CRH, CRMP1, CSF1, CST3, CTNND1, CTSK, DDX3X, DES, DMBT1, DUSP1, DUSP6, TYMP, EIF1AX, EIF4A1, ELAVL1, ELN, CTTN, ENO2, EPHA1, EPHA3, ERN1, F9, FANCA, FAP,
FCGR2B, FCGR3A, FGF1, FGF3, FGF13, FGFR4, FLG, FPR2, FUT8, G6PD, GAGE1, GAGE4, GAGE5, GHRH, GHRHR, GJB2, GMPR, GNRHR, FFAR1, NR3C1, GYPA, H2AX, H2AZ1, HDGF, HK1,
HLA-E, FOXA2, HOXB7, HPRT1, HSD11B1, IDUA, IFIT2, IFNAR1, IKBKB, IL4R, IL9R, IL11, IL13RA2, IL17A, ILF3, ING2, IRF3, ITGA2, ITGAE, ITGAL, ITGAM, KCNN3, KIR3DL1, KLRC1, LGALS1,
LLGL1, LSAMP, LTF, MAGEA10, MAGEB2, MCM2, MDK, MAP3K1, MIF, KMT2A, MMP3, MMP7, MMP12, CD200, MSH3, MSMB, MSN, MST1, MSX1, MT1A, MUTYH, MXI1, MYCN, MYH2, NUCLEOLIN,
NDN, NEDD8, NELL1, GNE, NNMT, NODAL, NOS1, NOS3, NPY, NOTCH3, CCN3, NRF1, CLDN11, P2RX7, SERPINB2, PBX1, PDE1C, PDE4A, PDE4D, PDGFA, PFKFB3, PGF, PGR, SLC25A3, PIM1,
PLA2G2A, PLAG1, PLAT, PLAUR, PLEK, SEPTIN4, POLD1, POU4F1, PPA1, PPP1R1A, MAPK6, EIF2AK2, PROS1, KLK7, HTRA1, PTAFR, PTPRF, PTX3, PVR, RAB5A, RARA, RCVRN, REN, REST, TRIM27,
RIT1, RNH1, RPE65, RPS6, RPS19, RRAS, RRM2, S100A2, S100A13, SFRP2, SIAH2, SIX1, SLC1A5, SLC16A1, SIGLEC1, SOS1, SSX1, SSX4, STAT5A, TAPBP, TAT, TBP, TCF4, TERC, TERF2,
TFAP2C, TFE3, TFPI, TGFB2, TGFB3, TGFBR1, TGM2, THBD, THY1, TLR2, TOP1, TOP2A, TPI1, TRPC3, TSC2, TTC4, TNFSF4, TXN, TYRO3, UCP2, USF1, UTRN, EZR, WNT2, WNT3,
XPO1, YY1, PCGF2, FOSL1, FXR1, NCOA3, TAM, AXIN1, FZD7, RECK, CUL1, DENR, NCOA1, EIF3I, MBTPS1, CTNNAL1, TNFSF14, TNFSF9, CDKL1, IQGAP1, SOCS2, CCN4, HDAC3, WHR1, BTRC,
USP13, SEMA5A, SLC16A4, SLC16A3, LRAT, AIMP1, PIWIL1, PLAA, NTN1, MAGED1, TBPL1, NPEPPS, PTGES, APOBEC3B, ABCG1, ISG15, PPIP5K1, EDEM1, KEAP1, NUAK1, SCO2, PTPRU, GPC6, EDIL3, LRPPRC,
BCAP31, ANGPTL7, CTPP, TUBB3, PRMT5, LYPLA1, FAM3C, MERTK, FST, KAT5, HEXIM1, TRIM16, PDPN, IGF2BP3, SPINT2, KHDRBS1, CD226, GNA13, CHL1, CCR9, MAGED2, DBF4, RAB40B, CKAP4, FERMT2,
RIPK3, UBE2C, DNAJB4, CD160, ABCB8, WIF1, MGLL, PHLDA1, SPEN, PEG10, PLXND1, STAB1, PHLPP1, SYNE1, MAPK8IP2, LPAR3, DAPK2, NUP62, RAB38, PANX1, RASGRP3, SS18L1, MYOF, ATP2C1, AGO2,
TRIB2, PSAT1, SPANXA1, RRM2B, CD207, FIS1, RMDN1, DCTN4, ZDHHC2, GOLM1, TNFRSF12A, IL23A, RTEL1, INPP5K, TLR9, TUG1, RMDN3, LARP6, MEG3, DDX43, SAGE1, SYBU, DCP1A, PDGFC, DIABLO,
SLC2A4RG, PNPLA2, LPAR5, SLURP1, VANGL2, MAVS, INTS2, KLHL1, RBPJP4, TRPV4, PRDM16, SPANXC, MUL1, ULBP2, LIMD2, HM13, MAP1LC3B, SHARPIN, FERMT3, CCDC8, TMPRSS13, DOT1L, KISS1R, LOXL3, ORAI1,
ZIC5, LMLN, NAV2, IL33, FOXQ1, TP53INP1, SAT2, NACC1, DBA2, NLRP3, TBC1D16, PPARGC1B, CKS1BP7, PIWIL4, PRIMA1, PWAR1, ILF3-DT, PDIK1L, DTX3L, RASEF, CBLL2, ASXL1, IMMP1L, ARID2, TMEM31,
MED19, TPCN2, MPEG1, PCSK9, NPNT, NEAT1, SNAI3, RAB7B, FFAR4, MACC1, PLEKHM3, MIRLET7B, MIR122, MIR125A, MIR126, MIR139, MIR144, MIR15B, MIR200B, MIR206, MIR216A, MIR22, MIR29A, PIM3, EIF2AK4,
ZFAS1, MIR330, MIR337, MIR338, MIR373, MIR374A, MIR383, MIR4435-2HG, MIR18B, MIR431, MIR488, MIR494, MIR495, MIR506, NME1-NME2, MIR590, POTEF, CDK11A, SPANXB1, SPANXA2, MIR216B, SYCE1L, CD24, MIR1246, BANCR,
AADAC, AANAT, ACHE, ACP1, ACP5, ACVRL1, PLIN2, ADH7, ADRA1D, AEBP1, AFM, AGRP, ABCD1, ALDH3A1, ALOX5, AMFR, AMPH, ANXA2, ANXA6, BIRC2, APOE, APOH, AQP4, AQP9, AREG,
RHOA, RHOC, ARHGDIB, BMAL1, ARSB, ART3, ATF3, ATOX1, ALDH7A1, BAG1, BAK1, BCL2L2, BCL3, BCR, CFB, BGN, BIK, BMP1, BMP6, BMPR2, ZFP36L2, BST2, KLF9, BUB1B, C1QB,
C5, C5AR1, CA2, CACNA1A, CAMK2B, CAMLG, CASP6, CASP7, CCKBR, CCNC, CCNF, CCNH, CD1D, CD3D, CD14, TNFRSF8, CD36, SCARB1, CD151, CDK11B, LRBA, CDC5L, CDC6, CDH11, CDH17,
CDK5, CDKN2D, CDR1, CETN1, CGA, CEACAM3, CEACAM7, FOXN3, CHGA, CHRNA4, CISH, CLN3, CLPTM1, CLTA, CLTC, CMA1, CCR6, ACKR2, CMKLR1, CNN1, COL1A2, COL7A1, COL9A3, COL11A2, COMP,
KLF6, COX6C, CPA3, CLDN4, CPOX, CPT1A, CR1, CRABP2, CREBBP, CRY1, CRYBA1, CRYZ, CSF3R, CSK, CSNK1A1, CSNK2A1, CSTA, CTSS, CYBB, CYP2B6, CYP2D6, CYP2E1, CYP19A1, DAXX, DBT,
DCR, DDB1, DDC, DGUOK, DHCR24, DIAPH1, DKC1, DMD, SARDH, DNAH8, DNASE1, DNASE1L3, DOCK3, DRD1, DRG2, RCAN1, DSG1, TSC22D3, DSP, DUSP4, DYRK1A, EBF1, ECM1, EEF1A1, EFNA1,
EGR1, EGR3, EIF2B1, EIF4EBP1, ELANE, SERPINB1, ELK4, EMP2, ENPEP, EPHA4, ESRRA, ETFA, ETV5, EYA1, F2RL2, F10, FABP3, FANCD2, ACSL3, FAH, BPTF, FBLN1, FAT1, FCGR3B, FDFT1,
FDPS, FES, FGF4, FGF5, VEGFD, FOXC1, FOXD1, FOXC2, FOXO1, FLII, FLT3, FMR1, FOLH1, FOLR2, FPR1, NR5A2, FTL, FUT1, FUT2, GAB1, GABRA3, GAGE2C, GALNT3, GAS1, GAS6,
GATA2, GATA3, GATA4, GBE1, GBP1, GCNT2, OPN1MW, GFAP, GFRA1, GGT1, CBLIF, GNS, GOLGA4, GOT1, SFN, GPLD1, MCHR1, GPS2, GPX1, GRIK4, ARHGAP35, CXCL2, PDIA3, GSK3A, GSR,
MSH6, GTF2H2, GTF2H3, GTF2H4, HADHB, HAL, HAS2, HAS3, HCRT, HGFAC, HINT1, HLA-DPB1, HLA-DRB4, HLA-F, HMGB2, HMGCL, HMGCS1, HNF4A, HNRNPD, HNRNPK, HOXA11, HOXB9, HOXC11, HOXD3, HOXD13,
HP, HPR, AGFG1, AGFG2, HRH2, PRMT1, HSD11B2, HSPA1B, HSPA9, HSP90AB1, HTR2B, ID4, IL2RG, IL3, IL6R, IL12A, IL12B, IL15RA, INHBA, INPP5D, IRAK1, ITGA6, IRF2, IRF5, IRF6,
IRF7, IRS1, ITGA2B, ITGA9, ITGAX, ITK, ITPR1, ITPR3, JAK3, KARS1, KCNMA1, KIF5B, KIR2DL1, KIR2DL3, KIR2DS4, KRT7, KRT15, KRT16, KRT18, LAMB2, LAMB3, LASP1, LCK, LCP1, LDLR,
LEPR, LGALS7, LIFR, LIG4, LIPA, LMO1, VWA5A, LPA, LRP2, LSP1, LTA4H, LTA, LTBP2, LTBP3, LTBR, M6PR, MXD1, SMAD2, SMAD3, MAG, MAGEA2, MAGEA4, MAGEA12, MAGEB1, MAPT,
MARK1, MATN1, MB, MC4R, MCC, MCM3, MCM7, MDH2, MEIS1, MFGE8, MGAT5, MIA2, MGP, MICB, CXCL9, FOXO4, MMP11, MNT, MOS, MPG, MPL, MSI1, MST1R, MSX2, MT1E,
MT-CYB, NUDT1, MTNR1B, MVD, MX1, MYH6, MYH10, MYO6, MYO10, NCAM1, NDUFS6, DRG1, NEDD4, NEK2, NEO1, NEU1, NFATC1, NFKB2, NFKBIA, NHS, NQO2, NMT1, NONO, NOTCH2, NOVA1,
NPAS2, NTF3, NTF4, DDR2, NUCB2, NR4A2, GPR143, OAS1, TNFRSF11B, OPRM1, OVOL1, P2RY4, PAH, PAM, REG3A, PAPPA, PAWR, PAX2, PBX2, PBX3, PC, PCK2, PCSK1, PCYT1A, PDE1A,
PDE2A, PDE4C, PDE8A, PDGFB, PDHB, ENPP1, PEG3, PEPD, PFKFB2, PFKFB4, VIT, PGC, PGK1, SERPINA1, PI3, SERPINB9, PIK3C3, PIK3R1, PITX1, PKD1, PKP1, PLA2G4A, PLCB2, PLD1, PLEC,
PLP1, PLP2, PLXNA2, PLXNB1, PML, PMP2, PMS1, PMS2, PODXL, POLE, POLR2A, POU2F1, PPIA, PPP2R1A, PRKCD, PRKCE, PRKCI, PRKCZ, PRKDC, PRKG1, MAPK9, MAP2K3, PRNP, LGMN, PSEN2,
PSG2, PSMB6, PSMB8, PSMC5, PSMD3, PSMD10, PSMD11, TAS2R38, PTGS1, PTPN1, PTPN6, PTPRA, PTPRJ, PYCR1, ALDH18A1, PYGM, RAD51B, RAG1, RAG2, RALGDS, RAP2B, RASGRF1, RBL2, RBM3, RBP1,
RBP2, OPN1LW, RGS4, RGS7, RHAG, RHEB, RHO, GRK1, RING1, RNASE4, RNASEL, BRD2, RNF5, ROBO1, RPE, RPL5, RPL8, RPL22, RPL36A, RPS2, RPS6KA1, RPS6KA3, RRAD, RRM1, RYR2,
S100A7, S100A10, SAFB, MAPK12, SARS1, SBF1, SERPINB3, SERPINB4, SCD, SCNN1D, SCT, SRL, CCL4, CCL8, CCL11, CCL14, CCL16, CCL18, CCL20, CCL25, CXCL6, SDC4, SDHA, SELL, SELPLG,
SET, SFPQ, SFRP1, SFRP5, SHB, SHC1, FBXW4, SIAH1, ST3GAL4, SLC1A2, SLC2A2, SLC2A3, SLC5A2, SLC22A3, SLIT3, SLPI, SMN1, SMN2, SMS, SNAP25, FSCN1, SNRPD1, SOAT1, SOD1, SOX5,
SOX11, SPAM1, SPINT1, SPP2, SREBF1, SRPK1, SRY, SSR2, SSX5, ST13, STAT6, STC1, STIM1, STK3, ABCC8, SUV39H1, SYN1, TAC1, TACR1, TAGLN, TBX1, TCEA1, TCF7L2, TCF21, TDG,
CRIPTO, CRIPTO3, TEAD1, TEAD4, TF, TFAM, TFCP2, TFF3, TGFBR2, THRB, TIAM1, TJP1, TLE1, TLE3, TNNC1, TOP3A, TPD52, TPM1, TPM3, TPT1, TRAF2, TRH, TSC1, TTN, TXNRD1,
TYK2, TYMS, UBE2A, UBE2B, UBE2N, UCN, UGT8, USP4, UQCRFS1, KDM6A, VDAC1, VHL, TRPV1, VWF, WNT1, WNT2B, WRN, XBP1, XIST, ZFP36, ZNF23, MZF1, ZBTB16, MAP3K12, ZYX,
PRDM2, DNALI1, LRP8, CSDE1, PXDN, MOGS, SCG2, SCLC1, USP7, MAFK, FZD3, SEM1, ARHGEF5, CCDC6, SLC25A16, SHOC2, ADAM12, RASSF7, USP5, ALX1, COIL, MLRL, PUDP, USP9X, KDM5C,
AXIN2, CDC7, FZD4, MAD1L1, ANXA9, SNHG3, LTBP4, NR0B2, NSMAF, NCK2, IRS4, SEMA7A, RGS5, PPM1D, RANBP3, PIK3R3, PEX3, ITGA10, IKBKG, ELP1, PIR, YARS1, MKNK1, NOP14, CDK13,
UNC5C, RNASET2, AOC3, NUMB, EIF3D, EIF3F, ADAM6, FADD, DLK1, TRIM24, IL18R1, FGF18, ARHGEF7, EIF2B4, EIF2B2, EIF2S2, TIMELESS, BCL10, MBD2, SELENBP1, PGLYRP1, F2RL3, CH25H, PKD2L1, ARTN,
PIAS2, ANGPTL1, USP14, USP8, NMI, CNOT9, AIFM1, NEURL1, EXO1, PCSK7, DGKI, TMSB10, MAP3K13, OSMR, SLC33A1, NOLC1, MAGI1, GCNT3, PDLIM7, WDR46, TRIP13, TRIP4, LONP1, RAB9A, NHERF1,
ADIPOQ, COX5A, RECQL4, NCR1, MED27, GSTO1, EIF2AK3, GGPS1, HAND2, IL27RA, ROCK2, CHST10, KIF23, EEF1E1, GOSR1, BAG4, BAG3, TP53I3, CCL4L2, TCL1B, LMTK1, RGS6, GNA14, SH3PXD2A, HS2ST1,
SEMA3E, DCAF1, SART3, KMT2B, PCLAF, RASSF2, RAPGEF5, MTSS1, MAML1, MRPL19, ARHGEF17, MELK, CEP350, MAGI2, RABGAP1L, SEC16A, DLEC1, WDR1, MVP, SRA1, PDCD6IP, PDCD6, SH2B3, CST8, DNAJB6,
SCAMP3, ARPC1B, KIF20A, AKAP9, EBI3, ABI2, FARP1, ZNF197, TSHZ1, PSME3, OLIG2, SPRY2, RTN3, TFG, NPM2, MICU1, SEMA3A, TUBA1B, MYL9, CPQ, BASP1, IFITM3, RBM14, HAX1, SEC23A,
CAP2, SEMA4D, ATG7, UBD, DCTN2, NPC2, ST6GALNAC2, STAMBP, RAD51AP1, CELF1, CTCF, EBP, DLL3, USP39, NFAT5, PLK4, STAG3, GJB6, HSPH1, FRS2, NEU3, CCL27, LILRB1, SLC26A1, HCP5,
SMR3B, MALT1, LYVE1, EDAR, SPIN1, EHD1, OS9, KCNQ1OT1, COPS5, METAP2, DSTN, CNTRL, RAPGEF4, DUSP14, DIDO1, FSTL1, WDHD1, LZTS1, PKP3, FZD10, RASSF8, LYPLA2, PARK7, U2AF2, CASC3,
ITGA11, RNF44, VASH1, ATF6, RAB3GAP1, SNW1, TPX2, PHLPP2, KDM6B, CIC, ARL6IP1, PLEKHM2, SULF1, SYNE2, BOP1, MGRN1, ICOSLG, NEDD4L, CRTC1, SRGAP2, MAU2, ATP13A2, SIRT5, SIRT3, KCNH4,
RYBP, TARDBP, ANGPTL2, ICMT, BRD4, CBX7, ARHGAP45, PSD4, DDAH2, ELP5, KLHDC2, FAM215A, AMACR, PPP1R15A, SLC7A11, PRKD3, MAFF, SLC39A6, TNFAIP8, PRDX5, TXN2, SULT4A1, PART1, MPC2, WWTR1,
KANK2, LRIG1, CHD5, LRIT1, TES, PHF19, NAT9, ABCA12, FBXO22, TINF2, GAPDHS, PLEK2, HAVCR1, DNAJC2, NOX1, VPS41, FOXP1, CACYBP, DKK2, KCNH5, IL37, SIGLEC9, C5AR2, GNMT, MCAT,
HTRA2, MAT2B, EML4, PPP2R3B, DLL1, TRBV20-1, GIT1, MCTS1, MAGEH1, CPS1-IT1, FHOD1, RACGAP1, UHRF1, PYCR2, IL19, CERS2, KCNIP3, DELEC1, ASAP1, TMED5, ASCC1, DERA, APIP, ANGPTL4, HSD17B12,
SDF4, EGFL7, CPA4, CLEC1B, KLF3, NRN1, TLR8, PLA1A, ATRAID, TRPV2, DDX41, GTSE1, DTL, CXXC5, SCLY, GDE1, PIAS4, RASD1, GINS2, TRAPPC2L, NLK, CAB39, CMPK1, ERAP1, RSF1,
FXYD5, IL20RA, IL20RB, ERRFI1, TREM2, SOX18, SLC38A2, APBB1IP, MAGEL2, INO80, XAF1, TRIM44, TRIT1, GIPC2, ZCCHC10, TRPM7, ESRP1, ELP6, ELOVL2, BPNT2, SARS2, RNF125, ODAM, TTC12, BANP,
LAMTOR1, MARCHF1, CDCA4, NRDE2, ATG16L1, WIPI1, SLC52A1, CDCA8, RESF1, P3H2, NAT10, SLC38A7, ASXL2, IMP3, PIDD1, BATF3, IL17RB, SOX6, DOCK10, STAP2, AMBRA1, MFN1, WDR11, PARVA, NGLY1,
DEPDC1B, CSGALNACT1, ALLC, PAG1, GLT8D1, WSB2, CMAS, PARD3, METTL3, MMP26, INPP5E, EIF5A2, MUC13, OTOR, FAM20C, KIF15, CTNNBIP1, PDXP, PCBP4, KNL1, CYSLTR2, PDSS2, PELI1, THOC2, MCOLN1,
BIRC6, CRACD, KIDINS220, XPO5, HACE1, MRTFA, VPS18, STIM2, FBRSL1, MAGEE1, NCOA5, TRIB3, PTBP2, CXCL16, TP53INP2, NLRC4, OVOL2, OPRPN, ARHGAP22, NTN4, LGR6, BRCA3, RNF123, TP53AIP1, LHPP,
TNMD, NOD2, TINAGL1, NCAPG, SIL1, MMP25, SPANXD, CTAGE1, FNDC3B, MICAL1, EXO5, IL25, METTL4, CDCP1, MRPL41, MRPL40, PINK1, RTN4R, MARCKSL1, GATM, MPPE1, STK33, FUNDC2, YIPF2, GGCT,
AHNAK, NOX5, RNF128, GALNT14, PPP1R3B, VEPH1, VTCN1, RTL10, SNIP1, SUGCT, SHCBP1, HAND2-AS1, HDAC11, DENND2D, SCD5, WLS, RMI1, ZC3H12A, CTC1, FBXO11, ARMC9, WDR26, SPHKAP, PDGFD, CPEB4,
TRAF3IP3, COASY, TSGA10, ACAD10, ASXL3, ILKAP, OR51E2, CDT1, SCRT1, NUF2, SESN2, ATG10, ZNF484, SETDB2, KAT8, ANTXR1, LOXL4, TCHP, RPAIN, MAML2, DCTN5, ACSS1, MCHR2, AFAP1L2, DSCR8,
FOXD2-AS1, C19orf48P, FCRLA, SPPL2A, TNS4, SNHG7, SLC22A16, SCIN, YWHAZP5, NAV3, SLAMF9, ZFAND2A, PAGE5, UBXN11, NEK9, WDR20, HELB, IGSF8, PPP1R14A, EGLN2, CDCA5, LMTK3, CSMD2, SLC25A25, FMNL2,
SLITRK1, ESCO1, MYSM1, SLAMF6, KCTD12, GBP5, ARL11, AGAP3, MRGPRX3, MRGPRX4, TMEM45B, CYP2R1, TMEM132D, TPPP2, HSF5, MFSD12, TSACC, CMPK2, CNTNAP5, OSR1, GRK7, GPR151, ACTRT1, CTCFL, RSS,
CACUL1, IL34, KIF18B, APCDD1, OVAAL, IL23R, SIK1, GPAT2, CCDC80, ROPN1B, PAQR3, DAB2IP, CNKSR3, CDCA2, REXO6P, CLEC14A, SPRED1, SLFN5, OXER1, RASSF6, GLIS3, SF3B2, ADAMTS18, MLKL, APLF,
TIGIT, C9orf72, LVRN, ZEB1-AS1, GPRC6A, ATP6V0D2, VAMAS6, EBF3, CERS6, TAC4, ANKK1, NUTM1, SGMS1, MRGPRX1, MAGEA2B, IFNL3, IFNL1, P4HA3, SLC24A5, CISD3, LYPD5, DPH3, TRIM59, VSX2, STING1,
CPP, C16orf96, PWAR4, AMIGO2, POLN, NDUFS7, NCR3LG1, KIF7, SLC27A1, CA13, CENPS, LINC-PINT, SNHG5, CEP85L, KMT5A, CCL4L1, SNHG17, USP27X, GDF6, SMIM10L2A, SHC4, HAGLR, GTF2H5, MIR106A, MIR132,
MIR136, MIR140, MIR141, MIR142, MIR152, MIR154, MIR15A, MIR18A, MIR191, MIR198, MIR19B1, MIR210, MIR217, MIR219A1, MIR223, MIR24-1, MIR25, MIR27A, MIR27B, MIR29B1, MIR29B2, MIR301A, MIR30B, MIR34B, MIR7-1,
MIR7-2, MIR7-3, MIR98, MIR99B, MIR17HG, CCDC88C, PIWIL3, MIAT, VN1R17P, GPR166P, MIR135B, MIR326, MIR328, MIR331, MIR342, MIR367, MIR376C, MIR370, LNCR1, MIR375, MIR377, MIR378A, MIR425, SSX4B, MIR429,
MIR449A, MIR363, MIR20B, MIR451A, MIR485, MIR489, MIR146B, MIR493, MIR193B, MIR497, MIR507, CRNDE, SMIM10, SMIM10L2B, RASSF10, GAGE2B, SNORD10, LGALS7B, GGTLC5P, SNORA28, SNORD71, MIR33B, MIR532, MIR573, MIR576,
MIR579, MIR596, MIR599, MIR605, MIR608, MIR610, MIR612, MIR622, MIR625, MIR637, MIR638, GGTLC3, GGT2P, OPN1MW2, DNLZ, OIP5-AS1, GAGE2A, GGTLC4P, RGPD2, MIR767, MIR769, PSS, KTWS, RNA18SN5, MIR675,
MIR301B, MIR708, MIR1224, DIP, MFT2, MIR1207, MIR1297, MIR1260A, MIR1908, MIR1290, ECT, MIR3201, MIR4286, MIR3151, LINC00673, MHENCR, LINC01672, LINC00963, GAS6-DT, DSCAM-AS1, THORLNC, CCAT1, TMEM178B, RBM14-RBM4, TMX2-CTNND1,
BCL2L2-PABPN1, ERVK-2, MIR203B, ERVK-12, ERVK-22, H3P12, HEIH, ERVK-11, LINC00459, FOXD3-AS1, PGR-AS1, OPN1MW3, FOXCUT, SIK1B, CDR1-AS, LINC02303, LINC01638, CERNA3, NKILA, H3P13, H3P24, H3P40
